# torsion dystonia 4

Organism: Xenopus laevis
Source: Alliance of Genome Resources disease annotations
Evidence codes: IEA electronic annotation

A dystonia that is characterized by progressive laryngeal and cervical dystonia (onset in the second to third decade of life) followed by involvement of other muscles, such as the neck or limbs that has material basis in autosomal dominant inheritance of heterozygous mutation in the tubulin beta 4A class IVa (TUBB4A) gene on chromosome 19p13.

Associated genes (2):
- tubb4a.S (tubulin beta 4A class IVa S homeolog): implicated via orthology, IEA based on TUBB4A (Hsa)
- tubb4a.L (tubulin beta 4A class IVa L homeolog): implicated via orthology, IEA based on TUBB4A (Hsa)

Identifier: DOID:0090041
Synonyms: dystonia musculorum deformans 4; DYT4; hereditary whispering dysphonia; torsion dystonia 4, autosomal dominant; torsion dystonia 4, autosomal dominant type
Parent terms: is a autosomal dominant disease; is a Voice Disorders; is a Dystonia Musculorum Deformans
